Gene list: prostate cancer, dataset: 608fcbf16523692535d87a57cac89cfc
Species: Homo sapiens
Database: Enrichr library Enrichr Users Contributed Lists 2020
Set type: gene lists contributed by users
Resource: https://maayanlab.cloud/Enrichr

Genes (43):
- KRT15 (keratin 15)
- SLC2A5 (solute carrier family 2 member 5)
- MIR205HG (MIR205 host gene)
- CYP3A43 (cytochrome P450 family 3 subfamily A member 43)
- HOXC6 (homeobox C6)
- TFF3 (trefoil factor 3)
- DLX1 (distal-less homeobox 1)
- DNAH5 (dynein axonemal heavy chain 5)
- KRT23 (keratin 23)
- SLC16A5 (solute carrier family 16 member 5)
- NEFH (neurofilament heavy chain)
- LAMB3 (laminin subunit beta 3)
- CHP2 (calcineurin like EF-hand protein 2)
- AMACR (alpha-methylacyl-CoA racemase)
- KRT14 (keratin 14)
- LIX1 (limb and CNS expressed 1)
- CD86 (CD86 molecule)
- CCK (cholecystokinin)
- HPN (hepsin)
- BNIPL (BCL2 interacting protein like)
- PRDM8 (PR/SET domain 8)
- SNORA64 (small nucleolar RNA, H/ACA box 64)
- DUOX1 (dual oxidase 1)
- LRRC2 (leucine rich repeat containing 2)
- BEX2 (brain expressed X-linked 2)
- PHGR1 (proline, histidine and glycine rich 1)
- CD177 (CD177 molecule)
- HMBOX1 (homeobox containing 1)
- TRIM29 (tripartite motif containing 29)
- WFDC2 (WAP four-disulfide core domain 2)
- FABP5P3 (fatty acid binding protein 5 pseudogene 3)
- MNX1 (motor neuron and pancreas homeobox 1)
- KRT5 (keratin 5)
- TDRD1 (tudor domain containing 1)
- CYP3A5 (cytochrome P450 family 3 subfamily A member 5)
- FABP5 (fatty acid binding protein 5)
- OR51E2 (olfactory receptor family 51 subfamily E member 2)
- KIAA1210 (KIAA1210)
- HOXC4 (homeobox C4)
- RPRML (reprimo like)
- BEND4 (BEN domain containing 4)
- CA14 (carbonic anhydrase 14)
- BEX1 (brain expressed X-linked 1)
